Relations of Homo sapiens DNAJC5 in curated interaction databases, through Pathway Commons

DNAJC5 interacts with ADCY9 (BioGRID) [PMID 33957083]; ADD1 (BioGRID) [PMID 33957083]; ADD2 (BioGRID) [PMID 33957083]; ADD3 (BioGRID) [PMID 33957083]; ADGRL2 (BioGRID) [PMID 33957083]; AFG3L2 (BioGRID) [PMID 33957083]; AGFG1 (IntAct/BioGRID) [PMID 29997244]; AHCYL1 (BioGRID) [PMID 33957083]; ALDH9A1 (BioGRID) [PMID 31536960]; ANK3 (BioGRID) [PMID 33957083]; ANKRD26 (BioGRID) [PMID 33957083]; AP2A1 (IntAct/BioGRID) [PMID 29997244]; AP2B1 (IntAct/BioGRID) [PMID 29997244]; AP2S1 (IntAct/BioGRID) [PMID 29997244]; AP3B1 (BioGRID) [PMID 33957083]; AP3D1 (BioGRID) [PMID 33957083, 33961781]; AP3S1 (BioGRID) [PMID 33961781]; ARHGAP1 (BioGRID) [PMID 33957083]; ARHGEF15 (IntAct/BioGRID) [PMID 29997244]; ARL13B (BioGRID) [PMID 33957083]; ATP1B3 (BioGRID) [PMID 33957083]; ATP2B1 (BioGRID) [PMID 33957083]; ATP2B4 (BioGRID) [PMID 33957083]; ATP6V0A1 (BioGRID) [PMID 33957083]; ATP6V0A2 (BioGRID) [PMID 33957083].
DNAJC5 interacts with ATP6V1A (IntAct) [PMID 21674799]; ATP6V1B1 (BioGRID) [PMID 21674799]; ATP6V1B2 (BioGRID) [PMID 33957083]; ATP7A (BioGRID) [PMID 33957083]; BAG2 (BioGRID) [PMID 33957083]; BAG3 (BioGRID) [PMID 33957083]; BAG5 (BioGRID) [PMID 33957083]; BAG6 (BioGRID) [PMID 33957083]; BAIAP2 (BioGRID) [PMID 33957083]; BASP1 (BioGRID) [PMID 33957083]; BEST1 (IntAct/BioGRID) [PMID 29997244]; BLTP3A (BioGRID) [PMID 33957083]; BOLA2 (BioGRID) [PMID 33957083]; BOLA2B (BioGRID) [PMID 33957083]; BRAF (BioGRID) [PMID 33957083]; BSG (BioGRID) [PMID 33957083]; BTC (IntAct/BioGRID) [PMID 29997244]; C19orf38 (BioGRID) [PMID 33961781]; CADM1 (IntAct/BioGRID) [PMID 29997244]; CADPS (IntAct/BioGRID) [PMID 29997244]; CASK (IntAct/BioGRID) [PMID 29997244, 33957083]; CASKIN2 (BioGRID) [PMID 33957083]; CAV1 (BioGRID) [PMID 33957083]; CBARP (BioGRID) [PMID 33957083]; CCDC8 (BioGRID) [PMID 33957083].
DNAJC5 interacts with CCDC88A (BioGRID) [PMID 33957083]; CD2 (IntAct/BioGRID) [PMID 29997244]; CD81 (IntAct) [PMID 32900848]; CD99 (BioGRID) [PMID 33957083]; CDC42BPA (BioGRID) [PMID 33957083]; CDC42BPB (BioGRID) [PMID 33957083]; CDC42EP1 (BioGRID) [PMID 33957083]; CDCA3 (BioGRID) [PMID 33957083]; CEMIP2 (BioGRID) [PMID 33957083]; CFTR (BIND/IntAct/BioGRID/HPRD) [PMID 12039948, 16857740, 36012204]; CGB3 (IntAct/BioGRID) [PMID 29997244]; CGB5 (IntAct/BioGRID) [PMID 29997244]; CGB8 (IntAct/BioGRID) [PMID 29997244]; CHCHD3 (BioGRID) [PMID 33957083]; CLCN3 (BioGRID) [PMID 29997244]; CLCN7 (BioGRID) [PMID 33957083]; CLTA (BioGRID) [PMID 33957083]; CLU (BioGRID) [PMID 33957083]; CNNM3 (BioGRID) [PMID 33957083]; CPD (BioGRID) [PMID 33957083]; CPNE8 (BioGRID) [PMID 33957083]; CSNK1G3 (BioGRID) [PMID 33961781]; CTDSP1 (BioGRID) [PMID 33961781]; CTNNA1 (BioGRID) [PMID 33957083]; CTNNB1 (BioGRID) [PMID 33957083].
DNAJC5 interacts with CTNND1 (BioGRID) [PMID 33957083]; CXADR (BioGRID) [PMID 33957083]; CYB5B (BioGRID) [PMID 31536960]; DAAM1 (BioGRID) [PMID 33957083]; DEPDC1B (BioGRID) [PMID 33957083]; DIABLO (BioGRID) [PMID 31536960]; DLG1 (BioGRID) [PMID 33957083]; DLG5 (BioGRID) [PMID 33957083]; DNAJA2 (BioGRID) [PMID 35271311]; DNAJB1 (BioGRID) [PMID 33957083]; DNAJC7 (BioGRID) [PMID 33957083]; DSC2 (BioGRID) [PMID 33957083]; DSC3 (BioGRID) [PMID 33957083]; DSG2 (BioGRID) [PMID 33957083]; DTNA (BioGRID) [PMID 33957083]; DZIP1 (BioGRID) [PMID 33957083]; ECE1 (BioGRID) [PMID 22939629]; EDRF1 (BioGRID) [PMID 33957083]; EFNB1 (IntAct/BioGRID) [PMID 29997244, 33957083]; EFNB2 (BioGRID) [PMID 33957083]; EFR3A (BioGRID) [PMID 33957083]; EFR3B (BioGRID) [PMID 33957083]; EGFR (BioGRID) [PMID 33957083]; EPB41L1 (BioGRID) [PMID 33957083]; EPB41L2 (BioGRID) [PMID 33957083].
DNAJC5 interacts with EPB41L5 (BioGRID) [PMID 33957083]; EPHA2 (BioGRID) [PMID 33957083]; EPHA7 (BioGRID) [PMID 33957083]; EPHB4 (BioGRID) [PMID 33957083]; EPS15 (BioGRID) [PMID 33957083]; ERBIN (BioGRID) [PMID 33957083]; ERC1 (IntAct/BioGRID) [PMID 29997244]; ESYT2 (BioGRID) [PMID 33957083]; EXOC3 (BioGRID) [PMID 33957083]; EXOC5 (BioGRID) [PMID 33957083]; FAM131B (BioGRID) [PMID 33957083]; FAM135A (BioGRID) [PMID 33957083]; FAM171A1 (BioGRID) [PMID 33957083]; FAM171A2 (BioGRID) [PMID 33957083]; FAM83B (BioGRID) [PMID 33957083]; FANCC (IntAct/BioGRID) [PMID 29997244]; FARP1 (BioGRID) [PMID 33957083]; FAS (IntAct/BioGRID) [PMID 29997244]; FCHO1 (IntAct/BioGRID) [PMID 29997244]; FERMT2 (BioGRID) [PMID 33957083]; FKBP10 (BioGRID) [PMID 31536960]; FKBP8 (BioGRID) [PMID 33957083]; FLOT2 (BioGRID) [PMID 33957083]; FLVCR1 (BioGRID) [PMID 33957083]; FRS2 (BioGRID) [PMID 33957083].
DNAJC5 interacts with FTSJ1 (BioGRID) [PMID 33957083]; GAB1 (BioGRID) [PMID 33957083]; GDI1 (BioGRID) [PMID 35271311]; GJA1 (BioGRID) [PMID 33957083]; GLS (BioGRID) [PMID 31536960]; GOLGA3 (BioGRID) [PMID 33957083]; GOLGA4 (BioGRID) [PMID 33957083]; GOLGA5 (BioGRID) [PMID 33957083]; GOLGB1 (BioGRID) [PMID 33957083]; GPRIN1 (BioGRID) [PMID 33957083]; GRAMD1A (BioGRID) [PMID 33957083]; GRM8 (IntAct/BioGRID) [PMID 29997244]; HBA1 (IntAct/BioGRID) [PMID 29997244]; HBA2 (IntAct/BioGRID) [PMID 29997244]; HGS (IntAct/BioGRID) [PMID 29997244, 33957083]; HLA-A (BioGRID) [PMID 33957083]; HSPA12A (BioGRID) [PMID 33957083]; HSPA14 (BioGRID) [PMID 35271311]; HSPA1A (BioGRID) [PMID 33957083]; HSPA1B (BioGRID) [PMID 33957083]; HSPA1L (BioGRID) [PMID 33957083]; HSPA2 (BioGRID) [PMID 33957083]; HSPA4 (BioGRID) [PMID 19098309, 29167402]; HSPA7 (BioGRID) [PMID 33957083]; IGF2R (BioGRID) [PMID 33957083].
DNAJC5 interacts with IMMT (BioGRID) [PMID 33957083]; ITCH (BioGRID) [PMID 33957083]; ITGB1 (BioGRID) [PMID 33957083]; ITM2B (BioGRID) [PMID 33957083]; ITM2C (BioGRID) [PMID 33957083]; ITSN1 (BioGRID) [PMID 33957083]; JPH1 (BioGRID) [PMID 33957083]; JUP (BioGRID) [PMID 33957083]; KHDC4 (IntAct/BioGRID) [PMID 29997244]; KIAA1549 (BioGRID) [PMID 33957083]; KIDINS220 (BioGRID) [PMID 33957083]; KIF16B (BioGRID) [PMID 33957083]; KIRREL1 (BioGRID) [PMID 33957083]; L3MBTL2 (IntAct/BioGRID) [PMID 29997244]; LAMTOR1 (BioGRID) [PMID 33957083]; LCLAT1 (BioGRID) [PMID 33961781]; LGALS3BP (BioGRID) [PMID 33957083]; LIN7A (IntAct/BioGRID) [PMID 29997244]; LIN7C (IntAct/BioGRID) [PMID 29997244]; LLGL1 (BioGRID) [PMID 33957083]; LMAN1 (BioGRID) [PMID 33957083]; LNPEP (BioGRID) [PMID 33957083]; LNPK (BioGRID) [PMID 33961781]; LSR (BioGRID) [PMID 33957083]; MACF1 (BioGRID) [PMID 33957083].
DNAJC5 interacts with MAP4K4 (BioGRID) [PMID 33957083]; MAP4K5 (BioGRID) [PMID 33957083]; MAPKAP1 (BioGRID) [PMID 33957083]; MAPT (IntAct) [PMID 35063084]; MARCKS (BioGRID) [PMID 33957083]; MARCKSL1 (BioGRID) [PMID 33957083]; MARK2 (BioGRID) [PMID 33957083]; MARK3 (BioGRID) [PMID 33957083]; MARVELD2 (BioGRID) [PMID 33957083]; MET (BioGRID) [PMID 33957083]; MINK1 (BioGRID) [PMID 33957083]; MPDZ (BioGRID) [PMID 33957083]; MPP7 (BioGRID) [PMID 33957083]; MPRIP (BioGRID) [PMID 33957083]; MTMR1 (BioGRID) [PMID 33957083]; MYO18A (BioGRID) [PMID 33957083]; MYO5A (BioGRID) [PMID 33957083]; MYO6 (BioGRID) [PMID 33957083]; NCKAP5L (BioGRID) [PMID 33957083]; NECAP1 (IntAct/BioGRID) [PMID 29997244]; NECTIN2 (IntAct/BioGRID) [PMID 29997244, 33957083]; NEO1 (BioGRID) [PMID 33957083]; NF2 (BioGRID) [PMID 33957083]; NIBAN2 (BioGRID) [PMID 33957083]; NISCH (BioGRID) [PMID 33957083].
DNAJC5 interacts with NOS1AP (BioGRID) [PMID 33957083]; NOTCH2 (BioGRID) [PMID 33957083]; NPC1 (BioGRID) [PMID 33144569]; NRXN3 (IntAct/BioGRID) [PMID 29997244]; NT5DC3 (BioGRID) [PMID 31536960]; NUFIP2 (BioGRID) [PMID 33961781]; NUMB (IntAct/BioGRID) [PMID 29997244, 33957083]; NUMBL (BioGRID) [PMID 33957083]; OAT (BioGRID) [PMID 31536960]; OCLN (BioGRID) [PMID 33957083]; OSBPL8 (BioGRID) [PMID 33957083]; PACSIN2 (BioGRID) [PMID 33957083]; PAK4 (BioGRID) [PMID 33957083]; PALM (BioGRID) [PMID 33957083]; PARD3 (BioGRID) [PMID 33957083]; PCDH7 (BioGRID) [PMID 33957083]; PDIA3 (BioGRID) [PMID 33957083]; PDZD11 (BioGRID) [PMID 33957083]; PEAK1 (BioGRID) [PMID 33957083]; PHACTR4 (BioGRID) [PMID 33957083]; PI4KA (BioGRID) [PMID 33957083]; PIEZO1 (BioGRID) [PMID 33957083]; PIK3R2 (BioGRID) [PMID 33957083]; PIK3R3 (BioGRID) [PMID 33957083]; PIP5K1A (BioGRID) [PMID 33957083].
DNAJC5 interacts with PKHD1 (BioGRID) [PMID 33957083]; PKN2 (BioGRID) [PMID 33957083]; PKP4 (BioGRID) [PMID 33957083]; PLAAT1 (BioGRID) [PMID 33961781]; PLCH1 (BioGRID) [PMID 33957083]; PLD3 (BioGRID) [PMID 33957083]; PLEKHA1 (BioGRID) [PMID 33957083]; PLEKHA5 (BioGRID) [PMID 33957083]; PMAIP1 (BioGRID) [PMID 32913203]; PPFIA1 (IntAct/BioGRID) [PMID 29997244, 33957083]; PPFIA4 (IntAct/BioGRID) [PMID 29997244]; PPFIBP1 (BioGRID) [PMID 33957083]; PPP2R1A (BioGRID) [PMID 31536960]; PRKACA (HPRD) [PMID 11604405]; PRKAR2A (BioGRID) [PMID 33957083]; PRKCG (BioGRID) [PMID 29167402]; PRKCI (BioGRID) [PMID 33957083]; PRRC2B (IntAct/BioGRID) [PMID 29997244]; PSD3 (BioGRID) [PMID 33957083]; PSMD12 (IntAct/BioGRID) [PMID 29997244]; PSTPIP2 (IntAct/BioGRID) [PMID 29997244]; PTGFR (IntAct/BioGRID) [PMID 26186194, 28514442, 33961781]; PTK7 (BioGRID) [PMID 33957083]; PTPN13 (BioGRID) [PMID 33957083]; PTPN14 (BioGRID) [PMID 33957083].
DNAJC5 interacts with PTPRF (BioGRID) [PMID 29997244]; RAB11A (BioGRID) [PMID 33957083]; RAB11FIP1 (BioGRID) [PMID 33957083]; RAB11FIP5 (BioGRID) [PMID 33957083]; RAB7A (BioGRID) [PMID 33957083]; RABGEF1 (IntAct/BioGRID) [PMID 29997244]; RALGAPA1 (BioGRID) [PMID 33957083]; RALGAPB (BioGRID) [PMID 33957083]; RASAL2 (BioGRID) [PMID 33957083]; RBSN (IntAct/BioGRID) [PMID 29997244]; RELL1 (BioGRID) [PMID 33957083]; REXO2 (BioGRID) [PMID 31536960]; RICTOR (BioGRID) [PMID 33957083]; ROBO1 (BioGRID) [PMID 33957083]; ROR2 (BioGRID) [PMID 33957083]; RPAP1 (BioGRID) [PMID 33957083]; SBF1 (BioGRID) [PMID 33957083]; SCAMP1 (IntAct/BioGRID) [PMID 29997244, 33957083]; SCAMP3 (BioGRID) [PMID 29997244]; SCAMP5 (IntAct/BioGRID) [PMID 29997244]; SCRIB (BioGRID) [PMID 33957083]; SEC22B (BioGRID) [PMID 33957083]; SEMA6A (BioGRID) [PMID 33957083]; SGTA (BioGRID) [PMID 33957083]; SH3BP4 (BioGRID) [PMID 33957083].
DNAJC5 interacts with SH3GL3 (IntAct/BioGRID) [PMID 29997244]; SKP2 (IntAct/BioGRID) [PMID 29997244, 33662413]; SLC12A2 (BioGRID) [PMID 33957083]; SLC16A1 (BioGRID) [PMID 33957083]; SLC17A7 (IntAct/BioGRID) [PMID 29997244]; SLC17A8 (IntAct/BioGRID) [PMID 29997244]; SLC18A2 (BioGRID) [PMID 29997244]; SLC18A3 (IntAct/BioGRID) [PMID 29997244]; SLC19A1 (BioGRID) [PMID 33957083]; SLC1A5 (BioGRID) [PMID 33957083]; SLC20A1 (BioGRID) [PMID 33957083]; SLC2A1 (BioGRID) [PMID 33957083]; SLC30A1 (BioGRID) [PMID 33957083, 33961781]; SLC30A3 (BioGRID) [PMID 29997244]; SLC30A7 (BioGRID) [PMID 33961781]; SLC32A1 (IntAct/BioGRID) [PMID 29997244]; SLC38A2 (BioGRID) [PMID 33957083]; SLC39A10 (BioGRID) [PMID 33957083]; SLC39A6 (BioGRID) [PMID 33957083]; SLC3A2 (BioGRID) [PMID 33957083]; SLC4A2 (BioGRID) [PMID 33957083]; SLC4A7 (BioGRID) [PMID 33957083]; SLC5A3 (BioGRID) [PMID 33957083]; SLC6A1 (IntAct/BioGRID) [PMID 29997244]; SLC6A15 (BioGRID) [PMID 33957083].
DNAJC5 interacts with SLC6A8 (BioGRID) [PMID 33957083]; SLC7A5 (BioGRID) [PMID 33957083]; SNAP23 (BioGRID) [PMID 33957083]; SNAP29 (IntAct/BioGRID) [PMID 29997244]; SNAP91 (IntAct/BioGRID) [PMID 29997244]; SNAPIN (BioGRID) [PMID 33957083]; SNCA (IntAct/BioGRID) [PMID 29997244]; SNTB2 (BioGRID) [PMID 33957083]; SNX2 (BioGRID) [PMID 33957083]; SNX5 (BioGRID) [PMID 33957083]; SNX6 (BioGRID) [PMID 33957083]; SPTAN1 (BioGRID) [PMID 33957083]; SPTBN1 (BioGRID) [PMID 33957083]; SPTBN2 (BioGRID) [PMID 33957083]; SRP54 (BioGRID) [PMID 33957083]; ST13 (BioGRID) [PMID 33957083]; STAM2 (BioGRID) [PMID 33957083]; STEAP3 (BioGRID) [PMID 33957083]; STIP1 (BioGRID) [PMID 33957083]; STUB1 (BioGRID) [PMID 19098309, 33957083]; STX12 (IntAct/BioGRID) [PMID 29997244]; STX3 (IntAct/BioGRID) [PMID 29997244]; STX4 (BioGRID) [PMID 29997244]; STX6 (IntAct/BioGRID) [PMID 29997244]; STX7 (IntAct/BioGRID) [PMID 29997244, 33957083].
DNAJC5 interacts with STXBP3 (BioGRID) [PMID 33957083]; SURF4 (BioGRID) [PMID 33957083]; SV2A (BioGRID) [PMID 29997244]; SYP (IntAct/BioGRID) [PMID 29997244]; SYT1 (IntAct/BioGRID) [PMID 29997244]; SYT12 (BioGRID) [PMID 29997244]; SYT5 (IntAct/BioGRID) [PMID 29997244]; SYT9 (BioGRID) [PMID 29997244]; TANC1 (BioGRID) [PMID 33957083]; TECR (BioGRID) [PMID 33957083]; TFRC (BioGRID) [PMID 33957083]; TIAM1 (BioGRID) [PMID 33957083]; TMEM214 (BioGRID) [PMID 33961781]; TMEM237 (BioGRID) [PMID 33957083]; TMEM33 (BioGRID) [PMID 33957083]; TMEM59 (BioGRID) [PMID 33957083]; TNFRSF10B (BioGRID) [PMID 33957083]; TPD52 (BioGRID) [PMID 33957083]; TPD52L2 (BioGRID) [PMID 33957083]; TPT1 (BioGRID) [PMID 28846114]; TRAF6 (IntAct/BioGRID) [PMID 29997244]; TRAPPC8 (BioGRID) [PMID 33957083]; TRIM25 (BioGRID) [PMID 29117863]; TRIM67 (BioGRID) [PMID 36215168]; TRIOBP (BioGRID) [PMID 33957083].
DNAJC5 interacts with TTK (BioGRID) [PMID 33957083]; TTPAL (BioGRID) [PMID 33961781]; TXNRD2 (BioGRID) [PMID 31536960]; UACA (BioGRID) [PMID 33957083]; UNC5B (BioGRID) [PMID 33957083]; USP22 (BioGRID) [PMID 33961781]; USP31 (BioGRID) [PMID 33957083]; USP6NL (BioGRID) [PMID 33957083]; VAMP1 (IntAct/BioGRID) [PMID 29997244]; VAMP2 (BIND/IntAct/BioGRID) [PMID 15610015, 29997244]; VAMP3 (IntAct/BioGRID) [PMID 29997244]; VAMP4 (IntAct/BioGRID) [PMID 29997244]; VAMP7 (BIND/HPRD) [PMID 15610015]; VAMP8 (BioGRID) [PMID 33957083]; VANGL1 (BioGRID) [PMID 33957083]; VANGL2 (BioGRID) [PMID 33957083]; VCL (BioGRID) [PMID 22939629]; WDR6 (BioGRID) [PMID 33957083]; WWP2 (BioGRID) [PMID 33957083]; XPR1 (BioGRID) [PMID 33957083]; YES1 (BioGRID) [PMID 33957083]; YKT6 (BioGRID) [PMID 33957083]; YWHAB (BioGRID) [PMID 31536960]; ZDHHC13 (BioGRID) [PMID 33961781]; ZDHHC17 (IntAct/BioGRID) [PMID 29997244, 33957083, 33961781].
DNAJC5 interacts with ZDHHC5 (BioGRID) [PMID 33957083].